Adrenal Cortical Hypofunction
Homo sapiens, Harmonizome dataset DisGeNET Gene-Disease Associations

Link: https://www.disgenet.org/browser/0/1/0/C0405580
Set type: disease
Association: gene-disease associations curated from genetic association studies
Measurement: genetic association by data aggregation from genome-wide association and other genetic association studies

Genes (52):
- NR5A1 (nuclear receptor subfamily 5 group A member 1)
- SAMD9 (sterile alpha motif domain containing 9)
- CLOCK (clock circadian regulator)
- CREB3 (cAMP responsive element binding protein 3)
- NNT (nicotinamide nucleotide transhydrogenase)
- SERPINA6 (serpin family A member 6)
- NUDT11 (nudix hydrolase 11)
- WEE1 (WEE1 G2 checkpoint kinase)
- IGF1 (insulin like growth factor 1)
- NR0B1 (nuclear receptor subfamily 0 group B member 1)
- CRH (corticotropin releasing hormone)
- PRKAR1A (protein kinase cAMP-dependent type I regulatory subunit alpha)
- PROP1 (PROP paired-like homeobox 1)
- AANAT (aralkylamine N-acetyltransferase)
- PRKCB (protein kinase C beta)
- MAT2A (methionine adenosyltransferase 2A)
- CORT (cortistatin)
- BDNF (brain derived neurotrophic factor)
- CREB1 (cAMP responsive element binding protein 1)
- NFKB2 (nuclear factor kappa B subunit 2)
- NR3C1 (nuclear receptor subfamily 3 group C member 1)
- PRKAR2A (protein kinase cAMP-dependent type II regulatory subunit alpha)
- CORO7 (coronin 7)
- MCM4 (minichromosome maintenance complex component 4)
- CXCL8 (C-X-C motif chemokine ligand 8)
- CYP2B6 (cytochrome P450 family 2 subfamily B member 6)
- GH1 (growth hormone 1)
- AIRE (autoimmune regulator)
- SF1 (splicing factor 1)
- CYP21A2 (cytochrome P450 family 21 subfamily A member 2)
- ABCD1 (ATP binding cassette subfamily D member 1)
- TBX19 (T-box transcription factor 19)
- CYP11A1 (cytochrome P450 family 11 subfamily A member 1)
- STAR (steroidogenic acute regulatory protein)
- ALB (albumin)
- CSNK1A1 (casein kinase 1 alpha 1)
- HLA-DOA (major histocompatibility complex, class II, DO alpha)
- PIN1 (peptidylprolyl cis/trans isomerase, NIMA-interacting 1)
- AAAS (aladin WD repeat nucleoporin)
- POLR3B (RNA polymerase III subunit B)
- PRL (prolactin)
- PRF1 (perforin 1)
- MC2R (melanocortin 2 receptor)
- POMC (proopiomelanocortin)
- MAPK1 (mitogen-activated protein kinase 1)
- CYP17A1 (cytochrome P450 family 17 subfamily A member 1)
- CYP11B1 (cytochrome P450 family 11 subfamily B member 1)
- TCF21 (transcription factor 21)
- EIF2B2 (eukaryotic translation initiation factor 2B subunit beta)
- REN (renin)
- ATP7B (ATPase copper transporting beta)
- PER3 (period circadian regulator 3)
